Central memory T cell, Lung
Mus musculus, CellMarker 2.0

Cell Ontology: CL:0000813
Papers: Inhibition of LTβR signalling activates WNT-induced regeneration in lung. Nature 2020 (PMID 33149305)
Tissue: Lung
Condition: normal

Marker genes (2):
- Sell (selectin, lymphocyte): reported as CD62L; experiment (PMID 33149305)
- Cd44 (CD44 antigen): experiment (PMID 33149305)
